Gene set: potassium-transporting atpase activity
Species: Homo sapiens
Database: Harmonizome dataset GO Molecular Function Annotations 2015
Description: Catalysis of the transfer of a solute or solutes from one side of a membrane to the other according to the reaction: ATP + H2O + K+(out) = ADP + phosphate + K+(in). (Gene Ontology, GO_0008556)
Link: http://amigo.geneontology.org/amigo/term/GO:0008556
Set type: molecular function

Genes (11):
ATP12A, ATP1A1, ATP1A2, ATP1A3, ATP1A4, ATP1B1, ATP1B2, ATP1B3, ATP4A, ATP4B, FXYD2
